chemical synaptic transmission, postsynaptic
Canis lupus familiaris, Gene Ontology annotations

The part of synaptic transmission occurring in the post-synapse: a signal transduction pathway consisting of neurotransmitter receptor activation and its effects on postsynaptic membrane potential and the ionic composition of the postsynaptic cytosol.

Identifier: GO:0099565
Synonyms: postsynaptic process involved in chemical synaptic transmission
Parent terms: is a cell surface receptor signaling pathway; is a nervous system process; part of chemical synaptic transmission
Child terms with annotated genes: excitatory postsynaptic potential (37); inhibitory postsynaptic potential (3)
Aspect: biological process
Evidence codes: IEA electronic annotation

Genes annotated directly: involved in, IEA (18):
- CHRNA1 (cholinergic receptor nicotinic alpha 1 subunit)
- CHRNA10 (cholinergic receptor nicotinic alpha 10 subunit)
- CHRNA2 (cholinergic receptor nicotinic alpha 2 subunit)
- CHRNA3 (cholinergic receptor nicotinic alpha 3 subunit)
- CHRNA4 (cholinergic receptor nicotinic alpha 4 subunit)
- CHRNA5 (cholinergic receptor nicotinic alpha 5 subunit)
- CHRNA6 (cholinergic receptor nicotinic alpha 6 subunit)
- CHRNA7 (cholinergic receptor nicotinic alpha 7 subunit)
- CHRNA9 (cholinergic receptor nicotinic alpha 9 subunit)
- CHRNB1 (cholinergic receptor nicotinic beta 1 subunit)
- CHRNB2 (cholinergic receptor nicotinic beta 2 subunit)
- CHRNB3 (cholinergic receptor nicotinic beta 3 subunit)
- CHRNB4 (cholinergic receptor nicotinic beta 4 subunit)
- CHRND (cholinergic receptor nicotinic delta subunit)
- CHRNE (cholinergic receptor nicotinic epsilon subunit)
- CHRNG (cholinergic receptor nicotinic gamma subunit)
- INSYN1 (inhibitory synaptic factor 1)
- NOTCH1 (notch receptor 1)

Further genes annotated to more specific terms (23):
BEGAIN, GABRB3, GLRA1, GLRA2, GLRA3, GLRA4, GLRB, GRIK2, GRIN2A, GRIN2B, GRIN2C, GRIN2D, INSYN2A, LRRK2, NPAS4, P2RX1, P2RX2, P2RX3, P2RX4, P2RX5, P2RX6, P2RX7, TRPV1
